Netrin C
Homo sapiens, Enrichr library Pfam InterPro Domains

Set type: genes whose proteins contain a domain or belong to a family
Resource: ftp://ftp.ebi.ac.uk/pub/databases/interpro/

Genes (16):
- ADAMTSL5 (ADAMTS like 5)
- C3 (complement C3)
- C4A (complement C4A (Chido/Rodgers blood group))
- C5 (complement C5)
- FRZB (frizzled related protein)
- IPR001134
- LOC126147
- NTN1 (netrin 1)
- NTN3 (netrin 3)
- NTN4 (netrin 4)
- PCOLCE (procollagen C-endopeptidase enhancer)
- PCOLCE2 (procollagen C-endopeptidase enhancer 2)
- SFRP1 (secreted frizzled related protein 1)
- SFRP2 (secreted frizzled related protein 2)
- SFRP4 (secreted frizzled related protein 4)
- SFRP5 (secreted frizzled related protein 5)
